# positive regulation of progesterone biosynthetic process (GO:2000184)

Organism: Mus musculus
Source: miEAA, GO Annotations indirect mature

microRNAs (9):
mmu-miR-185-5p, mmu-miR-363-5p, mmu-miR-466m-3p, mmu-miR-696, mmu-miR-3473a, mmu-miR-466f-3p, mmu-miR-466o-3p, mmu-miR-882, mmu-miR-150-5p
